Organism: Homo sapiens
Source: Alliance of Genome Resources disease annotations
Evidence codes: IAGP association of genotype and phenotype; IEA electronic annotation; IEP expression pattern

Associated genes (3):
- IL13 (interleukin 13): implicated, IAGP PMID:19178408
- IL5RA (interleukin 5 receptor subunit alpha): marker, IEP PMID:21762978
- KIT (KIT proto-oncogene, receptor tyrosine kinase): implicated, IAGP PMID:9029028; IAGP | implicated via orthology, IEA based on Kit (Mmu) | marker, IEP PMID:9519779

Further genes annotated to more specific terms (1):
ASXL1

Disease: mastocytosis
A heterogenous group of disorders characterized by the abnormal increase of MAST CELLS in only the skin (MASTOCYTOSIS, CUTANEOUS), in extracutaneous tissues involving multiple organs (MASTOCYTOSIS, SYSTEMIC), or in solid tumors (MASTOCYTOMA).
Identifier: DOID:350
Synonyms: Mast Cell Disease; Mast-Cell Diseases; mast cell hyperplasia; Mastocytoses
Parent terms: is a skin disease; is a Connective Tissue Neoplasms; is a leukocyte disease
Child terms with annotated genes: systemic mastocytosis (1)
